GO term: intracellular phosphate ion homeostasis
Species: Schizosaccharomyces pombe
Database: Gene Ontology annotations
Description: A homeostatic process involved in the maintenance of a steady state level of phosphate ions within a cell.
Identifier: GO:0030643
Synonyms: cellular phosphate ion homeostasis; intracellular Pi homeostasis
Parent terms: is a phosphate ion homeostasis; is a intracellular chemical homeostasis
Aspect: biological process
Evidence codes: IBA biological aspect of ancestor; IEA electronic annotation; IMP mutant phenotype

Genes annotated directly (11):
- pho7 (transcription factor Pho1): involved in, IMP PMID:28811350
- ssu72 (RNA polymerase II CTD phosphatase Ssu72): involved in, IMP PMID:26264592
- aps1 (diadenosine 5',5'''-p1,p6-hexaphosphate hydrolase Aps1): involved in, IMP PMID:31276588
- asp1 (inositol hexakisphosphate kinase/inositol pyrophosphate synthase): involved in, IMP PMID:31276588; IEA
- csk1 (cyclin-dependent kinase-activating kinase Csk1): involved in, IMP PMID:26264592
- spx2 (SPX/EXS domain-containing protein): involved in, IBA
- cdk9 (P-TEFb-associated cyclin-dependent protein kinase Cdk9): involved in, IMP PMID:26264592
- tgp1 (plasma membrane glycerophosphodiester transmembrane transporter): involved in, IMP PMID:25428589
- duf89 (cobalt/nickel-dependent phosphatase): involved in, IMP PMID:35314193; IEA
- rpb1 (DNA-directed RNA polymerase II subunit Rpb1): involved in, IMP (has input pho84) PMID:26264592; IMP (has input pho1) PMID:26264592
- duf8901 (cobalt/nickel-dependent phosphatase): involved in, IMP PMID:35314193; IEA
